Organism: Homo sapiens
Source: Enrichr library Orphanet Augmented 2021
Set type: genes associated with a disease
Resource: http://www.orphadata.org/

Genes (102):
- AKT1 (AKT serine/threonine kinase 1)
- AL109923
- AMER1 (APC membrane recruitment protein 1)
- ATP13A3 (ATPase 13A3)
- BAG5 (BAG cochaperone 5)
- BBS10 (Bardet-Biedl syndrome 10)
- BEND3P3 (BEN domain containing 3 pseudogene 3)
- BIRC6 (baculoviral IAP repeat containing 6)
- BLTP2 (bridge-like lipid transfer protein family member 2)
- CAMSAP1 (calmodulin regulated spectrin associated protein 1)
- CAPRIN1 (cell cycle associated protein 1)
- CASTOR2 (cytosolic arginine sensor for mTORC1 subunit 2)
- CHD4 (chromodomain helicase DNA binding protein 4)
- CHD8 (chromodomain helicase DNA binding protein 8)
- CHUK (component of inhibitor of nuclear factor kappa B kinase complex)
- CICP14 (capicua transcriptional repressor pseudogene 14)
- CLTC (clathrin heavy chain)
- CLUH (CLUH binding protein of NUMT mRNA)
- CNOT1 (CCR4-NOT transcription complex subunit 1)
- CSDE1 (cold shock domain containing E1)
- DICER1 (dicer 1, ribonuclease III)
- DNAJC13 (DnaJ heat shock protein family (Hsp40) member C13)
- DNAJC5 (DnaJ heat shock protein family (Hsp40) member C5)
- DYNC1H1 (dynein cytoplasmic 1 heavy chain 1)
- ECPAS (Ecm29 proteasome adaptor and scaffold)
- EEF2 (eukaryotic translation elongation factor 2)
- EIF4B (eukaryotic translation initiation factor 4B)
- EIF4G1 (eukaryotic translation initiation factor 4 gamma 1)
- EXOC5 (exocyst complex component 5)
- FBXL19 (F-box and leucine rich repeat protein 19)
- FBXW11 (F-box and WD repeat domain containing 11)
- FEM1B (fem-1 homolog B)
- FLII (FLII actin remodeling protein)
- GCN1 (GCN1 activator of EIF2AK4)
- GEMIN5 (gem nuclear organelle associated protein 5)
- GTF2A1 (general transcription factor IIA subunit 1)
- GTF2I (general transcription factor IIi)
- GTF3C1 (general transcription factor IIIC subunit 1)
- HECTD1 (HECT domain E3 ubiquitin protein ligase 1)
- HIRA (histone cell cycle regulator)
- HS6ST1 (heparan sulfate 6-O-sulfotransferase 1)
- HSPA8 (heat shock protein family A (Hsp70) member 8)
- HTT (huntingtin)
- HUWE1 (HECT, UBA and WWE domain containing E3 ubiquitin protein ligase 1)
- INTS2 (integrator complex subunit 2)
- KDM3B (lysine demethylase 3B)
- KEAP1 (kelch like ECH associated protein 1)
- KIF5B (kinesin family member 5B)
- KLHL11 (kelch like family member 11)
- KRT8P46 (keratin 8 pseudogene 46)
- LTN1 (listerin E3 ubiquitin protein ligase 1)
- MAPK6 (mitogen-activated protein kinase 6)
- MED13 (mediator complex subunit 13)
- MFAP3 (microfibril associated protein 3)
- MIB1 (MIB E3 ubiquitin protein ligase 1)
- MTOR (mechanistic target of rapamycin kinase)
- NACC1 (nucleus accumbens associated 1)
- NBN (nibrin)
- NOP9 (NOP9 nucleolar protein)
- NUP153 (nucleoporin 153)
- PANK3 (pantothenate kinase 3)
- PBRM1 (polybromo 1)
- PDPK1 (3-phosphoinositide dependent protein kinase 1)
- PKD1P1 (polycystin 1, transient receptor potential channel interacting pseudogene 1)
- POLR2B (RNA polymerase II subunit B)
- PRKDC (protein kinase, DNA-activated, catalytic subunit)
- PRR14L (proline rich 14 like)
- PTPN11 (protein tyrosine phosphatase non-receptor type 11)
- RAD23B (RAD23 nucleotide excision repair protein B)
- RANBP2 (RAN binding protein 2)
- RBM12 (RNA binding motif protein 12)
- RIF1 (replication timing regulatory factor 1)
- RRM2B (ribonucleotide reductase regulatory TP53 inducible subunit M2B)
- SMG5 (SMG5 nonsense mediated mRNA decay factor)
- SMG8 (SMG8 nonsense mediated mRNA decay factor)
- SOCS4 (suppressor of cytokine signaling 4)
- SP1 (Sp1 transcription factor)
- SPECC1L (sperm antigen with calponin homology and coiled-coil domains 1 like)
- SRSF1 (serine and arginine rich splicing factor 1)
- SYNCRIP (synaptotagmin binding cytoplasmic RNA interacting protein)
- TAOK2 (TAO kinase 2)
- TASOR2 (transcription activation suppressor family member 2)
- TCAF1P1 (TRPM8 channel associated factor 1 pseudogene 1)
- TMX2P1 (thioredoxin related transmembrane protein 2 pseudogene 1)
- TNKS2 (tankyrase 2)
- TOP2B (DNA topoisomerase II beta)
- TRIM28 (tripartite motif containing 28)
- TRIP12 (thyroid hormone receptor interactor 12)
- TRRAP (transformation/transcription domain associated protein)
- UBR3 (ubiquitin protein ligase E3 component n-recognin 3)
- UPF1 (UPF1 RNA helicase and ATPase)
- USP22 (ubiquitin specific peptidase 22)
- VCP (valosin containing protein)
- XPO4 (exportin 4)
- XRCC5 (X-ray repair cross complementing 5)
- YWHAG (tyrosine 3-monooxygenase/tryptophan 5-monooxygenase activation protein gamma)
- ZBTB33 (zinc finger and BTB domain containing 33)
- ZNF146 (zinc finger protein 146)
- ZNF189 (zinc finger protein 189)
- ZNF324B (zinc finger protein 324B)
- ZNF710 (zinc finger protein 710)
- ZNF768 (zinc finger protein 768)

Gene list: Familial multinodular goiter ORPHA:276399
